hsa-miR-7-5p
Homo sapiens, ENCORI (starBase), predicted sites supported by Argonaute CLIP-seq

Targets (2161):
FMR1, SEPTIN2, HDGF, KCTD8, MEPCE, S100A2, STYX, SMNDC1, PALM, WBP11, NEGR1, PAIP2B, RNF114, EPB41, GOLGA5, SHANK3, RNF20, SNAP91, SMARCD2, TENT5C, CHP1, SLC29A2, HEG1, AL096711.2, CHMP3,
PIAS1, RABGEF1, TNFRSF10D, ARRB1, PLOD1, C2orf69, RAD21, ARFRP1, CEMIP, ST3GAL1, TTL, UHRF2, NHP2, PRC1, EMC4, MYCBP2, FJX1, PITPNA, AC087289.3, YOD1, LRRC59, RPL27, RRP15, TIMP1, SLC19A1,
CCNL2, PPARD, TMEM14C, EPHA7, TNPO2, ATF6, MAP1B, TSPAN14, TIGAR, DENND11, IGF2R, MAF, APOL6, TMEM41B, SRSF12, PLOD2, TXLNA, ABLIM1, DCAF1, AC027644.4, TMEM175, SPSB4, PTK2B, CHUK, PEG10,
DCTD, MRPS33, NAPG, DHCR7, ARHGAP5, LPGAT1, UBE2E1, TRIM8, CREB3L2, SRD5A1, OTUD4, TPGS2, GINS1, ZNF436, TCERG1, ALG9, HELLS, MPZL1, SLC4A7, POLD3, CDCA8, CDCA7L, PIEZO1, MKNK2, MVK,
PALM2AKAP2, ZNF264, GM2A, NEMP1, BMPR2, SPTSSB, IGSF8, COLGALT1, BCL6B, KDM5A, MIA3, UBE2D2, ATP6V1F, PCDHGC4, NHSL3, MTCH2, ZC3H13, CCDC127, NUMBL, HNF4A, MOSPD1, GRIN2A, SELENOH, TNPO1, WDR82,
CREBZF, C1orf226, SLC67A2, ERMP1, CTSB, ATP7B, TMEM214, PLAGL2, ARHGAP32, RNMT, TFRC, LRRC8A, PTGES2, LARP4, ZNF585B, MDM4, BRD10, VPS13D, OARD1, NOVA2, ZNF567, TRIR, TRAM2, FAM168B, FOXA1,
MAN1A1, GOLGA3, ELMO1, HIC1, AP1G1, SRPK1, PANK3, INSIG1, LMNB2, SDF4, TOX4, PSMD9, BRD3, RHBDF2, RB1, ZRANB2, LEPROT, TFPI, CTTN, KIAA1143, TMF1, MICALL1, ANKRD17, BRWD1, SLC25A23,
MGST2, GIT1, TRIP6, BTRC, GRAMD1A, MAPRE2, FSTL1, BCCIP, PTK7, TAB2, C5orf24, YTHDF3, RAB7A, PRDM4, DMKN, PSD3, TNK2, SOX9, DES, PAPSS2, ESR1, RBFOX1, CDADC1, CARNMT1, BNC2,
HECW2, ZNF155, HOXB9, DDT, CRK, SIK2, CD93, DCTN5, ADAM10, BAP1, WDR26, FOSL1, ESM1, NRP1, ILF2, SOX11, ASH1L, RNF141, TRIM62, WASF2, GORASP2, ABCA3, PTK2, MAP4K4, ENO2,
TSGA13, NET1, H1-10, ZFAND4, DISC1, GNPDA1, POLE4, C8orf58, TPM3, FKBP1A, POGLUT3, PDPK1, VAT1, MAP3K3, ZNF346, HMGA1, UBR7, TNRC6A, CRIM1, RPRD2, SBNO1, FRS2, ZNF180, ZBTB47, TRIM22,
SMCHD1, GNA12, TES, PIEZO2, MLEC, MPRIP, TRIM33, ZCCHC3, ASF1A, SRSF4, DNAJC8, SUSD6, MAP4, PAFAH1B1, OPA3, LINGO1, BRMS1L, RTF1, PCSK6, TBX2, VDAC1, MALL, CAPZA1, EEIG1, BTBD3,
TRAPPC14, SRRM2, ARL2BP, ZC3H4, PLS3, UBE2I, CAMTA2, CALB2, APH1B, ZNF462, UBE2A, TMEM131, GPRC5B, ZC2HC1A, SMO, SERF2, PHC2, SMYD5, DNAJB12, BCAT1, MBD2, FNBP1, MIER3, DPYSL3, SCAF8,
SCAMP4, RRM2B, SMAD5, INHBB, DBNL, PRP4K, SEL1L, ADAMTS4, RUNDC1, POLR1F, EPN2, TWSG1, SELENON, TSPYL1, CDKN2AIP, NFIA, DLG3, IARS2, CXCL5, POU2AF1, ASCC2, CBX1, PI4K2B, ZFP30, TMEM127,
S100A13, AKR1B1, PTPRE, AK3, PIK3CD, POU2F1, HPCAL4, SLC12A2, MED26, HNRNPU, NUMA1, TSLIG2, SORT1, AMOTL2, SEMA4C, POLR2K, CNP, SLC6A9, RNF144A, LTAP1, SNAPC3, LATS1, HACD3, UTP11, PNKD,
TMEM248, COL5A1, MRPL19, DERL2, RAP1GDS1, STOM, HOXB13, MRPL41, SLC2A4, MTSS2, HNRNPD, ST3GAL5, PRRG1, ABHD14B, AMFR, FYCO1, CDC50A, TRIM4, SCOC, ZNF629, STAT6, SCARF1, G3BP2, PTAR1, PHLDA3,
PTGR3, ELAVL2, UBP1, HBP1, GRSF1, TSEN15, ASPH, FRMD6, NACC1, MEX3B, ATP6V0A1, CITED4, PRNP, C11orf68, ZNF24, ZBTB44, PGRMC1, FBXO46, MMS19, FBXO27, PRMT5, DNAJC24, AL157935.2, ZNF207, SEPTIN10,
INAVA, AP3D1, MOSMO, EPS15, MOB1B, EIF2S3, KIF23, TMOD2, PPP2R5A, RAB6A, SOX18, SEPTIN5, LRPPRC, PLEC, RAPGEF1, ZNF217, ACSL4, NOL12, EED, ALDOC, GLI3, BRPF3, SGTB, UBE2Z, MTCL3,
PAPOLA, ACTC1, FBXL19, CPTP, CAPRIN2, NUTF2, OXR1, FKBP4, NOTCH3, GATD1, ADD2, BCLAF1, MAFG, CERS2, DPP8, SAMD10, DPM2, KCTD2, MSMO1, RBL2, HMGCLL1, NIPAL3, C19orf47, NUCKS1, PMEPA1,
HS6ST3, F5, CRTC2, TARBP1, POLR1D, G3BP1, MYO1C, OTUD3, CADM1, PCDHGA1, RAB22A, BTN2A2, STAU2, TMX4, UBE2W, PTMS, RBMS1, RC3H1, AC000093.1, PRMT6, JCHAIN, SMARCD1, UHRF1, SPRY1, ITPKB,
CSNK1G2, ERBB2, TXNIP, HS3ST3B1, PIP4K2C, TRIM44, JPT2, IMPACT, PRRC2C, DPY19L4, TPP1, GSPT1, IPCEF1, KLHL28, SLC6A15, ATP13A3, TCF3, ORMDL3, REXO1, CCSAP, AC253536.7, PRKCB, NLGN2, OXSR1, CRTAP,
TMEM170B, KIAA1671, TLE4, COX11, TRIM37, ATG13, STARD7, TM4SF1, LMNB1, AEBP2, ERLIN2, ATRX, EIF4G2, OSBPL8, SPTLC2, ARHGEF2, GART, OST4, XBP1, UBE4A, LRRC14, PCTP, GOLGB1, CYP26B1, DOCK3,
GNA13, AP001931.1, APOLD1, GINS3, WIPF2, SAV1, SGPL1, PTDSS1, PNN, CDC42EP4, MAP1A, DDIT4, MED12L, CD276, ICMT, SPTY2D1, YES1, SIK3, RTL6, GMPPA, KSR1, IRF4, FBXO21, LRRC45, INTS2,
HYOU1, BET1L, NEDD4, SLC7A2, BCAP29, TFE3, SLC16A2, TBL2, RPS10-NUDT3, GSK3A, AGFG2, SLC23A2, KMT2A, IKZF1, TMEM167A, MLF2, LIMD1, PCYT1A, PDE4D, MAGT1, GSK3B, DNAJC14, MAP3K2, MEN1, TP53I11,
MYL12B, S100A1, SLC38A2, RUSC2, GPN3, YRDC, ITGA3, PLXNB2, ATR, MAK16, P2RY1, UBE2E2, HIPK1, SSH2, ARHGAP29, SYNPO2L, UACA, NSMAF, ARL8B, PADI2, ITGB8, ARL6IP1, ATP6V1A, GREM1, COL12A1,
SPINT1, SH3PXD2A, ACBD3, USP22, WBP2, CCDC6, IL17RE, SERPING1, HCN1, Z83844.2, HAPSTR1, CDC23, SPRING1, RIMOC1, SLC39A14, PLBD2, BACH1, VPS13A, SLC7A11, CRLS1, GPR107, TBC1D10B, B4GALT1, RBPJ, IFITM2,
PARG, VOPP1, CANX, FADS2, ISY1, TMEM97, SDC4, PCDHGB2, INTS14, FAM53C, SLIT2, VANGL2, SIRPA, CDK2, PIK3C2B, SEC24D, ANKLE2, MINPP1, IDH2, WDR48, SH3TC2, PWWP3A, CNTNAP2, AC004223.3, TSPAN31,
LMBR1, FLOT2, H6PD, CYRIA, CSDE1, NKAIN2, ZDHHC5, MAP3K9, CLASP2, MIDEAS, GJB1, PSPC1, PNPLA2, XYLB, IL6ST, PDCD6, RAPGEF6, ARHGAP39, ATXN2L, XIRP1, JADE2, IKZF5, FCHSD2, SUFU, DIAPH1,
BNC1, SRSF1, PSRC1, TMEM106B, GNPNAT1, TLN1, CD151, FIGNL1, MTX3, POM121, PCDHGA4, GSE1, KDELR2, PAQR4, BTG2, NR4A3, VCPIP1, HSPB7, GRK6, TPCN1, CCNYL1, DUS4L-BCAP29, RFX7, PLN, RICTOR,
TP53INP1, EXOSC2, STK40, EIF2AK1, CANT1, CCNG1, BNIP3L, MEA1, TBC1D17, HCFC1, RNF38, SLC25A37, TBC1D22B, TCP1, PCDHGB1, SLC35H1, TTPAL, NRAS, TEX261, MED13L, ABCA2, RGS7BP, TMEM51, PEA15, HUWE1,
POGZ, SPATA2, NRSN2, FHIP2B, GALNT7, NRDE2, SEPTIN11, ZFP36, CAVIN1, FHL2, ZBTB1, MTR, TSN, SNRNP27, MMP14, ROCK2, SP1, EXTL2, IRF2BP1, PAWR, ZNF805, EGR3, STK4, PTGDS, TPI1,
CD99L2, SATB1, ZNF585A, ANKRD12, GTF2A1, MRRF, OPALIN, PRKCA, ABHD5, RNF213, IDS, USP45, ANO6, GALNT2, NELFB, PDCD2, ADCY6, CD47, PIM1, THBD, NANP, PALD1, GALNT17, CD2BP2, ATF7,
ZBTB10, ARPP19, MSI2, MBP, MPEG1, GIGYF1, HMGN5, AP1B1, KCNK5, MSANTD4, TMTC1, CPD, EXTL3, ADGRF5, CBFB, NR4A1, PIK3C2A, GPAA1, PXYLP1, STK38L, STUM, KIAA0825, SLC25A25, RAB1B, ZNF425,
AKT2, PCDHGA10, ERCC6, CNOT7, SLC8A1, NUCB1, ARHGAP18, MEGF9, CNNM4, LAMC1, SPRYD4, TIMP3, ROBO4, ONECUT2, PCDH1, TAF8, DMWD, ZMIZ1, MFF, FAF2, FBXO3, PDXK, PSENEN, POGK, DAB2IP,
SLC25A44, KDM3B, PPM1D, SELENOI, PRRX1, TNRC6B, MMADHC, SUPT16H, CTDSPL2, RFFL, AFF3, EP300, CMTR2, SSR1, KLF9, ARHGEF11, TMEM158, PFDN1, ZBTB18, RBM15B, RYBP, CKLF, CBS, SERBP1, EPM2AIP1,
EGFL7, HMGA2, SOX7, PRPS1, NCOA2, ATP1B2, RCAN1, UBE2G1, ALPL, ATG14, PTBP1, AP001931.2, TBC1D2, FAM114A2, COA7, ZSCAN25, CXADR, SRF, ZNF441, G6PC2, UBTF, KIF1B, ARHGAP35, PRKAG2, MRGBP,
SREBF2, ALDH1A3, TMEM245, REPS2, ADD1, FBXO22, NKAPD1, ZNF740, HP1BP3, SHANK2, RTN3, PEX11B, CRCP, SGIP1, TAL1, SC5D, FAM120A, CPA4, CLSTN1, PREX2, PAFAH1B2, SGMS1, EFNB3, TRAPPC10, MNMIP1,
RAB3B, NOTCH2, PCDHGA8, AMOT, TBL1XR1, SPCS3, XPO7, OGA, PDIK1L, UHMK1, YWHAH, COL6A2, MSN, AAK1, DUSP18, ZFP91, ZKSCAN1, MREG, KIF5B, CAV2, YWHAZ, ALKBH5, ACER3, DNAJB6, RELT,
SNRNP48, CCND2, TMED7, ISYNA1, AC068831.6, SWAP70, PPIE, RPL23, SUPT4H1, COL5A2, LSM12, CD74, RAD1, IP6K2, DVL3, PKD2, GDI1, SLC38A1, ARF4, UBE2D3, CYP27B1, TLR4, ANXA11, SEMA4B, PRDX1,
PAK2, H2AZ2, ARFGEF3, MED19, ZNF148, RPA1, API5, EDIL3, C7orf25, CHEK1, AC004687.2, MTUS1, IL18BP, CTDSPL, USP10, MRPL11, ATP2B4, LNPK, ZNF106, FBXO28, ABL1, NYNRIN, SEC16A, PPP1R1B, CLIC4,
PHACTR2, PGAP2, DCP2, NFATC2, ILRUN, LPIN2, MEAK7, OTULIN, CCNT2, ZMYM3, EPHA5, ARCN1, SCAMP2, ATXN7L3B, ZNF704, KMT2D, JMJD4, CX3CL1, PEAK1, PNPLA8, TGM2, RPL32, HMG20A, CPNE8, RAPGEF2,
DNAJC22, GTF3C2, SH3BP2, NLE1, SEPTIN8, PAPPA, BSDC1, FOXC1, HIC2, CLDN11, DCAF12, ATP2B2, MXI1, MYO9A, FADD, STX3, GTF2E2, RAD18, CDC14B, EIF5B, NUP205, SOX21, RAF1, PABPN1, ACLY,
HSPA4, EEF1G, RBM33, ALDOA, LONP2, CAP1, TENT2, PKM, MAFF, CABLES1, LMBRD1, VGLL4, SOX6, TLCD4, AC010132.3, MAP3K20, CSNK1A1L, HDAC1, CAMK2A, FOXP1, RAB3D, IL2RG, TMED2, XIAP, TMEM185A,
SEC24C, C6orf89, TFAP2A, EFCAB14, TUSC2, TRIB2, B3GLCT, PPP1R13B, AQR, CNOT6, AC022415.2, EDN1, SLC36A1, RAB11FIP3, AC244197.3, NUP58, DDX6, ARL8A, LDHA, ZBTB4, ZCCHC14, IPO9, LYPD3, CCDC120, NFKBIB,
ZNF574, AL445524.2, APOA2, RMND5A, CNN2, LIN7C, AC008763.2, SACK1D, PSEN1, DUSP3, PCDHGB3, ZNF623, RANBP6, NSD2, FANCD2, CKS2, CDCA4, RHBDF1, PCDHGC5, COMMD7, TM4SF18, DNTTIP1, ZNF844, ZNF395, KCMF1,
SLC60A1, AHCTF1, DPF2, AL807752.7, TSC22D4, DKK3, SP3, ZNF512, TMEM181, PXN, C6orf62, HNRNPH2, PDXP, IPPK, PTPN1, NKTR, DPYSL2, NECTIN1, MNT, RUNX1T1, AP002990.1, HTD2, ID2, GATAD1, FLNA,
SMG7, ASAP1, ANKFY1, AMD1, ARHGAP1, CNOT6L, RGS5, KBTBD8, FOS, DNAJB9, GYS1, RASSF2, SGK1, CALM2, AMMECR1, IST1, KLHL31, BRCA1, UBE2R2, PHF20, HERC3, HDHD5, SEC24A, NEXMIF, RSKR,
SERPINH1, PROSER3, UBQLN4, MYORG, CHERP, ADGRG1, MRPL37, FCRLA, PKP1, ACBD5, CDK5R1, ZNF697, PHAF1, OGT, TTC5, SELENOW, NFIC, CSNK1A1, HNRNPUL2, SNTB2, AAGAB, PLPP1, CYB561A3, DAZAP2, MCFD2,
SIKE1, DDX21, JADE3, HEY1, POM121C, ATG16L1, QSOX2, NF2, TOP2A, RNF168, GDF11, IP6K1, PHACTR4, STX16, EGLN1, CD55, NFAT5, CLIP1, FZD3, NIN, KCNAB2, GIMAP6, FXR1, ARID2, ARID4A,
GLCE, PAFAH2, PLPPR2, MB, TSPYL4, TGFBR3, CDC25B, SIAH1, KCTD12, WDFY1, DCK, RREB1, MTMR3, CRY2, UBE2J2, CYTH1, TRERF1, CD83, LBH, CDK6, SAP18, MFAP3, ZNF706, RNF2, SYNPO,
MECP2, FGFR1, COXFA4, TBC1D2B, SHE, SEMA6A, RNF41, TM9SF2, ATP11C, TMEM43, CSRP1, SEMA6D, VDAC3, TTLL11, TMED9, NAA25, FLII, GUCY1A1, ZNF212, SH3GLB1, DHX33, PPIL1, CAPN2, ACTN4, ADO,
CNPPD1, CALM3, ZYG11B, UCHL1, DPF3, PARP14, EIF4E, ZBTB38, PGM3, NUP160, PUM2, ARHGEF12, CISH, PLS1, ATP6V1C1, FXYD3, NPM1, NAGLU, PABIR2, PIGY, WASF3, WFS1, RELL1, STX6, DAZAP1,
CAPZB, CLUH, RAB5B, EHD1, ZKSCAN8, APC, PTGFRN, STEAP3, EGFR, PTPRF, RPS6KA3, RPP14, NR1H2, BEX4, STAT1, FGF2, RUNDC3B, NAV2, DCAF5, LARGE2, DENND4B, FOXO3, ERG28, TIA1, ATF5,
SLU7, SLC35A4, EFHD2, SLC1A1, ASXL1, PAN2, CAV1, ATG9A, BCL2L12, WIZ, SLC44A1, TOB2, DMTN, KDM4A, SCD, EXOC5, ENTPD4, ATG4C, PPM1F, ARFGEF1, TTLL12, PTPRU, NECAP1, RERE, MEX3A,
PCBD1, LIN7B, APOBEC3C, TMEM259, CCT4, SUCO, THAP12, BTD, EIF1AD, IL2RB, CLCN7, PATL1, AFDN, STXBP2, ATXN7, CASD1, ADIPOR2, CASP7, FMNL3, FGF13, FAM234B, SLC26A2, SETDB2, RPE, PCMTD2,
EARS2, PKIA, LIN9, ZNF607, MRFAP1L1, MKLN1, JAM3, DLST, GNS, VTI1B, AKAP11, LZTS3, ZNF516, STRN3, RNF167, ERP44, LPP, POFUT3, ITGA4, SQSTM1, LHFPL2, SNX1, SMAD6, FLRT2, DOCK5,
SRP72, RBM23, OSBP, VAMP8, RSBN1L, SRSF2, NDST1, SRGAP2, NCOA4, GNPTAB, TADA2B, ATRN, SMAD3, ZNF862, ZSCAN2, SDC1, TBC1D4, GPR132, VAMP2, ACVRL1, ATG7, TOP3A, ZDHHC3, UBR2, SIGMAR1,
KDM5B, CEP350, TRIM25, PARD6B, THY1, ZNF460, GRB10, TLNRD1, GLYR1, ZFX, PEBP1, RDH11, CERT1, MRPL50, IGF2BP1, AKAP1, HOXA10, PLCB1, TK1, ATF3, USP31, PDCL, MCC, BLM, PHC3,
PUM1, PORCN, LARGE1, RUSC1, HPS4, RASAL2, DPY19L1, APEX2, BBC3, PIK3R3, XPR1, CEP41, PTBP3, LAT2, TPD52L2, CREBBP, ZYX, MYD88, MAPK1, ARPC5L, CASP8, BHLHE41, ARHGEF7, BICD2, RBM14-RBM4,
DCAF8, PPAT, SRSF5, DNMBP, NCEH1, SZRD1, B4GALT5, SERTAD2, NID1, STS, KLC2, TLE5, KMT5A, FAM222B, EXOSC10, AP3M1, PCDHGA2, AP3M2, PLD2, ZNF367, HGH1, HNRNPUL1, TBL1X, ARID3B, PCDHGA3,
RSU1, GLS, ST6GALNAC6, ZFP69B, TENT4B, PIGS, MYSM1, CPEB2, EEF2K, BICRA, UBE2J1, PLAG1, PIKFYVE, RABGAP1L, KDM5C, NEBL, SPTLC1, MBD3, PFKFB3, UNK, C3orf38, SKI, SH3PXD2B, SERP1, AMER2,
CCDC71L, ENTPD1, TM2D2, KPNA1, PFN2, CSNK1G1, INSIG2, ZDHHC9, FOXM1, GALK1, MDN1, UTP25, PICALM, RAB6B, BLOC1S4, POLR3D, MYO1B, YWHAB, ACTR1B, NUDT16, GNAI3, TNS3, ANK2, CMTM7, IRS2,
C4orf46, SEMA7A, PLP2, RET, COL2A1, AC068946.2, CNOT1, ACSS2, LASP1, SV2B, OSBPL3, ASB6, SPECC1L, SETD4, AC093512.2, ANKRD13C, CYB5B, ILF3, PCDHGB5, PLCL1, RPL13, GOLM1, ZC3HAV1, SPEN, MAZ,
MON2, H2BC15, QKI, ZXDB, ACP1, RAB29, AXL, FZD4, SLC12A6, AC020907.6, STRN, ERGIC1, SELENOS, ADAT3, STIM2, COL1A2, IPO7, PODXL, JMY, SGCE, FRMD8, BAMBI, EVC, PPRC1, ADGRL2,
STX17, LUC7L2, STMN3, YPEL5, MIB1, EIF5, FBLN5, MTMR12, YAP1, SERPINB9, SCARB2, JUP, PDPN, COL8A1, LOXL2, DSTN, CAPRIN1, MAP7D1, CHRNB2, MMRN1, RUNX1, FAM168A, ZSWIM3, OSBPL9, SND1,
CDC7, NFATC1, APLP1, P2RY4, ELOVL6, UFM1, FOXRED2, GAD1, PRPF4, SF1, SRI, SEC31A, E2F7, FZD5, SPRED2, LRATD2, MAEA, NAMPT, SURF4, REPIN1, KLF6, KDM6B, CNOT8, RBM47, MTPN,
CHD4, CAMK2D, MYADM, CLTC, KANSL2, RNASE1, CREB1, OTUD5, ARPC2, DDAH1, TM9SF3, NRBP1, TAF7, FBXL16, GJC1, RAB10, MARCKSL1, AKAP13, CCND1, IQGAP1, GGNBP2, LDOC1, IGF1R, E2F5, PYURF,
PRKAA2, TULP4, SNAP29, REV3L, FEM1C, HYCC2, C5orf22, HHIP, TK2, TXN2, UBE2N, S100A14, AC008770.4, RABL6, MOB3A, TP53INP2, ACTR1A, RNF185, LEMD3, MINK1, CIPC, CD59, ITGAV, TBC1D20, CMYA5,
PSMB2, CADM3, PCDHGA5, B3GALT6, KIAA1549, TSC1, COTL1, FBXO16, HOXA3, AMOTL1, RSBN1, KIAA0930, DMXL1, GUCD1, GATAD2B, TGFB2, OTUB1, GID4, STK35, VEGFA, SNCB, NAB2, ZNF140, SLC22A23, AC021087.5,
ARL1, VANGL1, OCRL, ARHGAP31, CILK1, COX10, PCSK7, JADE1, PCDHGB4, SPPL3, KDM2A, WDR4, AHR, SKP1, ZFYVE21, CSTB, WNT5B, PPT1, ANKS6, METTL1, EIF1AX, CXCL12, PDLIM5, TRIO, PCDHGB6,
NDFIP2, VPS39, NBL1, MRPL38, GPAM, RGS11, HLTF, CLNS1A, HOXD13, ZNHIT1, STRIP1, ERO1A, FAM13A, MXRA7, GASK1B, RAB11FIP5, KLHL15, TRAF3, PRSS16, HNRNPA3, SRCAP, FLT4, ZNF507, MYO18A, LRATD1,
RUFY3, SLC71A2, DCAF7, URM1, STIP1, C1orf21, GABARAP, MAPKAP1, LIFR, TRIM71, CNN3, PEX19, U2SURP, GNB4, RAB11FIP1, PPARG, CIITA, NUAK2, PEDS1-UBE2V1, USP2, PSME3, MAST4, UGT8, CALM1, TMEM65,
FOXK2, PCDHGA6, SH3GLB2, TNS1, GATA6, PPP1R12B, LRRC41, ABL2, RAB2B, PURB, SNAP47, EPN1, RAB5C, PALS1, LIMA1, CDK16, ZIC5, FAM169A, CSRNP2, ALDH1A2, RAB14, OS9, DHCR24, GLUL, ASB7,
RAB11FIP4, SMAP1, RYK, SUN2, WDR89, PARP1, AAR2, NT5C2, SIK1, ADCY9, TRA2A, AC120057.2, ANKRD52, PIP5K1A, ANKRD50, NFIX, PSMA4, CCSER2, PAICS, RALGAPB, CBLN2, USB1, LMOD2, H3-3A, SRPRA,
ZNF185, GRINA, RSPRY1, NAB1, RBM4, RARG, SMUG1, TET1, CALU, DELE1, JCAD, BRWD3, SLC5A3, SLC25A39, RELA, PYGO2, GMEB1, SLC3A2, VCL, NRXN2, ALS2, RBM38, DNAJA4, CGGBP1, SLC35A5,
JPT1, GK, LRP6, PCDHGB7, ZSCAN29, CTDSP1, HBEGF, ERLIN1, PCDHGA11, PERP, R3HDM2, ADAT2, CYB561D1, LIMS1, CSNK2A1, M6PR, ATXN3, SIX2, PCGF2, PPM1K, TCF4, TMBIM6, CTNND1, AGO1, RBM12B,
PPFIA3, FAM3C, DUSP12, GOLGA8B, PPP4C, NCBP3, EPHA3, LUZP1, BASP1, GID8, LRRC1, GRHL3, POLR2M, ZBTB7B, KLHL24, NCOA5, LAMA4, CKAP4, MARCHF3, DCAKD, CPEB3, NUP50, SCAMP5, XPNPEP1, CHMP7,
ZNF609, EAF1, ULK1, VPS26A, PPP1R15B, IVNS1ABP, SLC1A4, SRRM1, MAP3K7, RCC2, L1CAM, HDAC3, IGFBP5, ASAP2, TANGO2, NKIRAS2, ZBTB42, LARP1, TRAK2, TGOLN2, KMT2C, MAN1A2, GNAQ, PEX26, GLTP,
NETO1, ZFHX3, RPS7, ZNF644, NUDT3, TMEM168, AHNAK, ACTB, ZNF33A, FNDC3B, SPC24, RNF11, ELOVL4, DDX18, BEND3, PCDHGA9, ZMAT3, DIRAS1, RTL10, SSX2IP, RBSN, WBP1L, PHF13, CDC42EP3, NCS1,
MACO1, RAB1A, SMG1, UBE2V1, DNAJC15, RBP4, SLC25A16, PDPR, QTRT2, RPS6KB1, ZBTB2, PHF6, CDC42BPA, MARCKS, EIF4EBP2, SLC35B2, CHD9, GLO1, CBL, ZNF562, ATXN1, HK2, ZNF599, POLR2E, SERTAD3,
VPS54, COL4A1, CTPS2, DUS2, IARS1, KBTBD2, SPON1, EEIG2, ZFP14, CMIP, PRKD3, AL035461.3, ISG20L2, ADA2, SUB1, FSD1L, PBX3, MGA, ITCH, TANC2, ABHD2, FAT4, PPTC7, PIGQ, PCDHGA7,
NAXD, TRIB1, HIPK2, VPS13B, IGFBP4, BEND7, PRKAA1, FZD6, MAML2, CAND1, TMA16, EDEM1, TMED10, SLC16A6, ADAM19, FGD6, YWHAG, TSPAN5, RPL15, ZFP36L1, SCNN1A, PPP3R1, HDLBP, SLC9A6, SYNM,
ORAI1, SMARCAD1, PRDM6, MIEF1, CACNA1E, AFTPH, UNC5B, PHF12, PNMA2, SLC11A2, PBX1, ARHGAP26, AC106886.5, HMGN4, HMGXB4, FLAD1, UBXN2B, CDC25A, GPR108, PCGF5, PCDHGA12, CAMKK2, RBM12, RAP1GAP2, USP32,
VIM, ZNF385A, SAT2, CREBL2, NAV1, FNBP1L, LRRC8B, LITAF, BCAS3, UCHL5, ATP9A, CCNT1, SPINDOC, PSMG2, E2F3, SNX3, VGLL3, S100PBP, NREP, SSB, TCIM, RAB4A, DYRK1A, WDFY3, LAPTM4B,
SDE2, WDR47, MIDN, COL13A1, CLDN1, ATP1A3, PDE4A, PPIF, MIER2, PLXNA1, PCDHGC3, TJAP1, ABI2, NUBP2, YAE1, GALNT3, CNKSR3, PDIA3, PPP2R5E, SLC7A1, MEF2D, SETD7, GABARAPL1, IGSF3, DAPK3,
COPG2, PRELID3B, TMEM184B, BCL9L, ZNF223, DDX17, RRAS2, CYTH3, AKT1S1, AEN, MED1, CBX4, HES1, ZDHHC2, TAGLN2, CHAMP1, NUDT21, ITPRIPL2, ARMCX6, TBC1D12, MUCL1, IRF9, TIRAP, TET3, CRKL,
TEAD1, MAPKBP1, PATZ1, MAML1, CDH13, NIBAN2, TRIM52, KAT6A, PTPRJ, USF1, DDX47, DSG2, GRK2, DUSP7, VMA21, SNX27, SLC35D4, ARRDC3, CORO2B, KPNA6, NRGN, KIAA2013, SRSF6, UBE3C, SECISBP2L,
SFT2D2, PTPDC1, SLFN11, CTDSP2, ERI2, LCLAT1, HMOX1, MFN1, RRP1B, DCTN1, LGALS8
